# humoral immune response mediated by circulating immunoglobulin

Organism: Homo sapiens
Source: Gene Ontology annotations
Aspect: biological process
Evidence codes: IMP mutant phenotype; ISS sequence or structural similarity

An immune response dependent upon secreted immunoglobulin. An example of this process is found in Mus musculus.

Genes annotated directly (3):
- FCMR (Fc mu receptor): involved in, ISS
- CD81 (CD81 molecule): involved in, IMP PMID:20237408
- ZP3 (zona pellucida glycoprotein 3): involved in, ISS

Further genes annotated to more specific terms (17):
C1QA, C1QB, C1QC, C1R, C1S, C2, C3, C4A, C5, IGHA1, IGHA2, IGHD, IGHE, IGHG1, IGHG2, IGHG3, IGHG4

Identifier: GO:0002455
Synonyms: circulating antibody mediated immune response; circulating immunoglobulin mediated immune response; humoral immune response mediated by circulating antibody
Parent terms: is a humoral immune response; is a immunoglobulin mediated immune response
Child terms with annotated genes: complement activation, classical pathway (17)
